Organism: Macaca mulatta
Source: Gene Ontology annotations
Aspect: biological process
Evidence codes: IBA biological aspect of ancestor; IEA electronic annotation

Genes annotated directly (1):
- MYH13 (myosin heavy chain 13): involved in, IBA

Genes annotated directly: involved in, IEA (7):
- APLNR (apelin receptor)
- BMP10 (bone morphogenetic protein 10)
- HAND2 (heart and neural crest derivatives expressed 2)
- MEF2D (myocyte enhancer factor 2D)
- MYH6 (myosin heavy chain 6)
- NKX2-5 (NK2 homeobox 5)
- TCAP (titin-cap)

GO term: adult heart development
The process whose specific outcome is the progression of the adult heart over time, from its formation to the mature structure.
Identifier: GO:0007512
Parent terms: is a heart development
